Organism: Homo sapiens
Source: Enrichr library Transcription Factor PPIs
Set type: proteins that physically interact with the named protein or belong to its complex

Genes (62):
- MED6 (mediator complex subunit 6)
- SMAD3 (SMAD family member 3)
- COPS5 (COP9 signalosome subunit 5)
- CASP8AP2 (caspase 8 associated protein 2)
- KPNB1 (karyopherin subunit beta 1)
- TRRAP (transformation/transcription domain associated protein)
- MRPS6 (mitochondrial ribosomal protein S6)
- SLC4A4 (solute carrier family 4 member 4)
- INSIG1 (insulin induced gene 1)
- OS9 (OS9 endoplasmic reticulum lectin)
- ABLIM1 (actin binding LIM protein 1)
- CREB1 (cAMP responsive element binding protein 1)
- SREBF1 (sterol regulatory element binding transcription factor 1)
- NPAT (nuclear protein, coactivator of histone transcription)
- ITGB4 (integrin subunit beta 4)
- HSPA5 (heat shock protein family A (Hsp70) member 5)
- KLF13 (KLF transcription factor 13)
- ZMYM2 (zinc finger MYM-type containing 2)
- PIAS3 (protein inhibitor of activated STAT 3)
- CREBBP (CREB binding lysine acetyltransferase)
- HINFP (histone H4 transcription factor)
- MED1 (mediator complex subunit 1)
- ATF6 (activating transcription factor 6)
- EGR1 (early growth response 1)
- ATF7IP (activating transcription factor 7 interacting protein)
- SP1 (Sp1 transcription factor)
- HDAC3 (histone deacetylase 3)
- MAPK3 (mitogen-activated protein kinase 3)
- FHL3 (four and a half LIM domains 3)
- SPTBN1 (spectrin beta, non-erythrocytic 1)
- LZTR1 (leucine zipper like post translational regulator 1)
- ATXN1 (ataxin 1)
- EP300 (EP300 lysine acetyltransferase)
- TP53 (tumor protein p53)
- NAE1 (NEDD8 activating enzyme E1 subunit 1)
- ZYX (zyxin)
- ARRB1 (arrestin beta 1)
- PSMD4 (proteasome 26S subunit ubiquitin receptor, non-ATPase 4)
- UBE2I (ubiquitin conjugating enzyme E2 I)
- ARHGEF1 (Rho guanine nucleotide exchange factor 1)
- GOLGB1 (golgin B1)
- SUMO1 (small ubiquitin like modifier 1)
- CDK8 (cyclin dependent kinase 8)
- PARK7 (Parkinsonism associated deglycase)
- PIAS1 (protein inhibitor of activated STAT 1)
- SRF (serum response factor)
- RNF139 (ring finger protein 139)
- TTC1 (tetratricopeptide repeat domain 1)
- INSIG2 (insulin induced gene 2)
- SCAP (SREBF chaperone)
- CASP3 (caspase 3)
- ZDHHC17 (zDHHC palmitoyltransferase 17)
- NFYC (nuclear transcription factor Y subunit gamma)
- RAB11B (RAB11B, member RAS oncogene family)
- PIAS2 (protein inhibitor of activated STAT 2)
- HNF4A (hepatocyte nuclear factor 4 alpha)
- NFYA (nuclear transcription factor Y subunit alpha)
- DMRTC2 (DMRT like family C2)
- MED15 (mediator complex subunit 15)
- MAPK1 (mitogen-activated protein kinase 1)
- SUMO2 (small ubiquitin like modifier 2)
- UBC (ubiquitin C)

Gene list: SREBF2
